GO term: regulation of myeloid dendritic cell activation
Species: Rattus norvegicus
Database: Gene Ontology annotations
Description: Any process that modulates the frequency or rate of myeloid dendritic cell activation.
Identifier: GO:0030885
Parent terms: is a regulation of leukocyte activation
Regulates: regulates myeloid dendritic cell activation
Child terms with annotated genes: negative regulation of myeloid dendritic cell activation (4); positive regulation of myeloid dendritic cell activation (2)
Aspect: biological process
Evidence codes: ISO sequence orthology

Genes annotated directly (1):
- Flt3lg (Fms related receptor tyrosine kinase 3 ligand): acts upstream of or within, ISO

Further genes annotated to more specific terms (6):
Klrk1, Havcr2, Cd37, Il10, Clec4d, Tspan32
